REACTOME_DNA_DOUBLE_STRAND_BREAK_RESPONSE
Mus musculus, MSigDB 2026.2.Mm, Reactome pathways

DNA Double Strand Break Response

Exact source: R-MMU-5693606

Members (115):
Abl1, Abraxas1, Adrm1, Apbb1, Atm, Babam1, Babam2, Bap1, Bard1, Baz1b, Brca1, Brcc3, Chek2, Cul4a, Cul4b, Ddb1, Eya1, Eya2, Eya3, Eya4, H2ax, H2bc1, H2bc11, H2bc12, H2bc13,
H2bc15, H2bc18, H2bc21, H2bc22, H2bc23, H2bc24, H2bc26, H2bc27, H2bc3, H2bc4, H2bc6, H2bc7, H2bc8, H2bc9, H3f4, H4c1, H4c11, H4c12, H4c14, H4c16, H4c17, H4c18, H4c2, H4c3, H4c4,
H4c6, H4c8, H4c9, Herc2, Kat5, Kdm4a, Kdm4b, Kpna2, Kpna2rt, Mapk8, Mdc1, Mre11a, Nbn, Nsd2, Phf6, Pias4, Ppp5c, Psma1, Psma2, Psma3, Psma4, Psma5, Psma6, Psma7, Psmb1,
Psmb2, Psmb3, Psmb4, Psmb5, Psmb6, Psmb7, Psmc1, Psmc2, Psmc3, Psmc4, Psmc5, Psmc6, Psmd1, Psmd11, Psmd12, Psmd13, Psmd14, Psmd2, Psmd3, Psmd6, Psmd7, Psmd8, Rad50, Rbx1, Rnf168,
Rnf8, Rps27a, Smarca5, Sumo1, Trp53, Trp53bp1, Uba52, Uba52rt, Ubb, Ubc, Ube2i, Ube2n, Ube2v2, Ubxn1, Uimc1
